# D-amino-acid dehydrogenase activity

Organism: Canis lupus familiaris
Source: Gene Ontology annotations
Aspect: molecular function
Evidence codes: IEA electronic annotation

Catalysis of the reaction: a D-alpha-amino acid + a quinone + H2O = a 2-oxocarboxylate + a quinol + NH4+.

Genes annotated directly (1):
- DAO (D-amino acid oxidase): enables, IEA

Identifier: GO:0008718
Synonyms: D-amino-acid:(acceptor) oxidoreductase (deaminating); D-amino-acid:acceptor oxidoreductase (deaminating)
Parent terms: is a oxidoreductase activity, acting on the CH-NH2 group of donors
